cilium assembly
Danio rerio, Gene Ontology annotations

The assembly of a cilium, a specialized eukaryotic organelle that consists of a filiform extrusion of the cell surface. Each cilium is bounded by an extrusion of the cytoplasmic membrane, and contains a regular longitudinal array of microtubules, anchored basally in a centriole.

Identifier: GO:0060271
Synonyms: ciliogenesis; cilium formation; microtubule-based flagellum assembly
Parent terms: is a cilium organization; is a organelle assembly; is a plasma membrane bounded cell projection assembly
Child terms with annotated genes: axoneme assembly (56); intraciliary transport involved in cilium assembly (3); motile cilium assembly (28); cytosolic ciliogenesis (1); trans-Golgi to periciliary membrane compartment transport (1); ciliary transition zone assembly (1); non-motile cilium assembly (17)
Aspect: biological process
Evidence codes: IBA biological aspect of ancestor; IDA direct assay; IEA electronic annotation; IGI genetic interaction; IMP mutant phenotype; ISS sequence or structural similarity

Genes annotated directly (140):
- adsl (adenylosuccinate lyase): acts upstream of or within, IMP PMID:35133277
- agbl5 (AGBL carboxypeptidase 5): acts upstream of or within, IMP PMID:24743595
- ak5 (adenylate kinase 5): acts upstream of or within, IMP PMID:27903883
- alkbh3 (alkB homolog 3, alpha-ketoglutarate dependent dioxygenase): acts upstream of or within, IGI with aurka PMID:35277482; IMP PMID:35277482
- arl13b (ARF like GTPase 13B): acts upstream of or within, IMP PMID:15269167; IMP PMID:19906870; IMP PMID:25448689; IGI with ZFIN:ZDB-MRPHLNO-100113-3, ZFIN:ZDB-MRPHLNO-110527-1 PMID:26582389; 3 more
- arl3b (ARF like GTPase 3b): involved in, IMP PMID:22085962; IBA
- arl6 (ARF like GTPase 6): involved in, IMP PMID:18381349; IBA
- atp6v0d1 (ATPase H+ transporting V0 subunit d1): acts upstream of or within, IMP PMID:21844891 | involved in, IMP PMID:21844891
- atr (ATR checkpoint kinase): acts upstream of or within, IMP PMID:26908596
- b9d2 (B9 domain containing 2): acts upstream of or within, IGI with ZFIN:ZDB-GENO-130822-1, ZFIN:ZDB-MRPHLNO-120402-3 PMID:21602787; IGI with ZFIN:ZDB-MRPHLNO-080107-2, ZFIN:ZDB-MRPHLNO-120402-3 PMID:21602787 | involved in, IMP PMID:21602787; ISS; IBA
- bbip1 (BBSome interacting protein 1): involved in, IEA; IBA
- bbs2 (Bardet-Biedl syndrome 2): acts upstream of or within, IMP PMID:16399798 | involved in, IMP PMID:16399798; IBA
- bbs4 (Bardet-Biedl syndrome 4): acts upstream of or within, IMP PMID:16399798 | involved in, IMP PMID:16399798; IBA
- bbs9 (Bardet-Biedl syndrome 9): acts upstream of or within, IMP PMID:22479622 | involved in, IBA
- bicd2b (BICD cargo adaptor 2b): acts upstream of or within, IMP PMID:41102520
- catip (ciliogenesis associated TTC17 interacting protein): acts upstream of or within, IMP PMID:24475127
- cc2d1a (coiled-coil and C2 domain containing 1A): acts upstream of or within, IMP PMID:33196317
- ccdc28b (coiled-coil domain containing 28B): acts upstream of or within, IMP PMID:23015189; IMP PMID:29445114 | involved in, IBA
- ccdc40 (coiled-coil domain 40 molecular ruler complex subunit): acts upstream of or within, IMP PMID:17576052; IMP PMID:21131974
- cdc14aa (cell division cycle 14Aa): acts upstream of or within, IGI with ZFIN:ZDB-MRPHLNO-110118-1, ZFIN:ZDB-MRPHLNO-130116-3 PMID:23027426; IMP PMID:23027426
- cdc14b (cell division cycle 14B): acts upstream of or within, IGI with ZFIN:ZDB-MRPHLNO-110118-1, ZFIN:ZDB-MRPHLNO-130116-3 PMID:23027426; IMP PMID:23027426 | involved in, IBA
- cdh2 (cadherin 2, type 1, N-cadherin (neuronal)): acts upstream of or within, IMP PMID:21389116
- cdk20 (cyclin dependent kinase 20): acts upstream of or within, IGI with ZFIN:ZDB-MRPHLNO-100426-10, ZFIN:ZDB-MRPHLNO-100426-18 PMID:20159594; IMP PMID:20159594
- cenpf (centromere protein F): acts upstream of or within, IMP PMID:25564561
- cep104 (centrosomal protein 104): acts upstream of or within, IMP PMID:31412255
- cep120 (centrosomal protein 120): acts upstream of or within, IMP PMID:25361962
- cep131 (centrosomal protein 131): acts upstream of or within, IMP PMID:19254375
- cep162 (centrosomal protein 162): acts upstream of or within, IMP PMID:23644468 | involved in, IMP PMID:23644468; IBA
- cep20 (centrosomal protein 20): acts upstream of or within, IMP PMID:30475641 | involved in, IBA
- cep41 (centrosomal protein 41): acts upstream of or within, IMP PMID:31885126 | involved in, IMP PMID:22246503; IBA; IEA
- cep70 (centrosomal protein 70): acts upstream of or within, IMP PMID:19254375 | involved in, IEA
- cep83 (centrosomal protein 83): acts upstream of or within, IMP PMID:23530209
- cep89 (centrosomal protein 89): involved in, IEA; ISS; IBA
- cetn4 (centrin 4): acts upstream of or within, IMP PMID:22142866
- cfap161 (cilia and flagella associated protein 161): acts upstream of or within, IMP PMID:24094744 | involved in, IBA
- cfap20 (cilia and flagella associated protein 20): involved in, IMP PMID:24574454; ISS
- cfap298 (cilia and flagella associated protein 298): acts upstream of or within, IMP PMID:17576052; IMP PMID:24094744
- cfap53 (cilia and flagella associated protein 53): acts upstream of or within, IMP PMID:26538025
- chmp4ba (charged multivesicular body protein 4Ba): involved in, IGI with ZFIN:ZDB-MRPHLNO-200721-4, ZFIN:ZDB-MRPHLNO-200721-5 PMID:31914703; IEA
- chmp4bb (charged multivesicular body protein 4Bb): involved in, IGI with ZFIN:ZDB-MRPHLNO-200721-4, ZFIN:ZDB-MRPHLNO-200721-5 PMID:31914703; IEA
- cibar1 (CBY1 interacting BAR domain containing 1): involved in, IEA; ISS; IBA
- cldn7b (claudin 7b): acts upstream of or within, IMP PMID:31887432
- cntrob (centrobin, centriole duplication and spindle assembly protein): acts upstream of or within, IMP PMID:29440264
- cp110 (centriolar coiled-coil protein 110): acts upstream of or within, IGI with ZFIN:ZDB-MRPHLNO-230728-1, ZFIN:ZDB-MRPHLNO-230728-2 PMID:34480124
- daw1 (dynein assembly factor with WD repeats 1): acts upstream of or within, IMP PMID:20568242 | involved in, IMP PMID:20568242
- dld (deltaD): acts upstream of or within, IMP PMID:20876649
- dnaaf1 (dynein axonemal assembly factor 1): acts upstream of or within, IMP PMID:18385425 | involved in, IMP PMID:18385425
- dnaaf11 (dynein axonemal assembly factor 11): acts upstream of or within, IMP PMID:17576052
- dnmbp (dynamin binding protein): acts upstream of or within, IGI with ZFIN:ZDB-MRPHLNO-150120-1, ZFIN:ZDB-MRPHLNO-160719-2 PMID:26895965; IMP PMID:26895965 | involved in, IBA
- dync2h1 (dynein cytoplasmic 2 heavy chain 1): acts upstream of or within, IMP PMID:27207957
- dynlt5 (dynein light chain Tctex-type family member 5): acts upstream of or within, IMP PMID:27903883
- dzip1 (DAZ interacting zinc finger protein 1): acts upstream of or within, IMP PMID:19852954; IMP PMID:20487519 | involved in, IBA; IEA
- dzip1l (DAZ interacting zinc finger protein 1 like): acts upstream of or within, IMP PMID:28530676 | involved in, ISS; IBA; IEA
- ehd3 (EH domain containing 3): involved in, IMP PMID:25686250; IBA
- elmo1 (engulfment and cell motility 1 (ced-12 homolog, C. elegans)): acts upstream of or within, IGI with ZFIN:ZDB-MRPHLNO-060919-3, ZFIN:ZDB-MRPHLNO-110310-2 PMID:25516973
- ezrb (ezrin b): acts upstream of or within, IGI with ZFIN:ZDB-MRPHLNO-060919-3, ZFIN:ZDB-MRPHLNO-110310-2 PMID:25516973
- fgf8a (fibroblast growth factor 8a): acts upstream of or within, IMP PMID:19164561; IGI with ZFIN:ZDB-GENO-980202-822, ZFIN:ZDB-MRPHLNO-131108-6 PMID:23946439
- fgfr2 (fibroblast growth factor receptor 2): acts upstream of or within, IMP PMID:21747958
- fibpb (FGF1 intracellular binding protein b): acts upstream of or within, IGI with ZFIN:ZDB-MRPHLNO-091020-10, ZFIN:ZDB-MRPHLNO-091020-11 PMID:19164561; IMP PMID:19164561
- foxj1a (forkhead box J1a): acts upstream of or within, IMP PMID:19011629; IMP PMID:19011630; IDA PMID:20014402; IDA PMID:20876649; 3 more | involved in, IEA
- foxj1b (forkhead box J1b): acts upstream of or within, IMP PMID:19011630 | involved in, IEA
- fsd1 (fibronectin type III and SPRY domain containing 1): acts upstream of or within, IMP PMID:30538248 | acts upstream of or within positive effect, IMP PMID:31015398
- fto (FTO alpha-ketoglutarate dependent dioxygenase): acts upstream of or within, IMP PMID:24503721
- garre1 (granule associated Rac and RHOG effector 1): acts upstream of or within, IMP PMID:37875118
- ier2a (immediate early response 2a): acts upstream of or within, IGI with ZFIN:ZDB-MRPHLNO-091020-10, ZFIN:ZDB-MRPHLNO-091020-11 PMID:19164561; IMP PMID:19164561
- ift122 (intraflagellar transport 122 homolog (Chlamydomonas)): acts upstream of or within, IMP PMID:20493458; IMP PMID:27681595 | involved in, IMP (occurs in kidney epithelium) PMID:20493458; IEA; ISS
- ift172 (intraflagellar transport 172): acts upstream of or within, IMP PMID:19517571 | involved in, ISS
- ift38 (intraflagellar transport 38): acts upstream of or within, IGI with ZFIN:ZDB-MRPHLNO-090428-8, ZFIN:ZDB-MRPHLNO-111219-1 PMID:22102889; IGI with ZFIN:ZDB-MRPHLNO-111219-1, ZFIN:ZDB-MRPHLNO-111219-2 PMID:22102889; IMP PMID:22102889; IMP PMID:24970261 | involved in, ISS; IBA
- ift46 (intraflagellar transport 46 homolog (Chlamydomonas)): acts upstream of or within, IMP PMID:25722189 | involved in, IBA
- ift54 (intraflagellar transport 54): acts upstream of or within, IGI with ZFIN:ZDB-MRPHLNO-080724-1, ZFIN:ZDB-MRPHLNO-080724-2 PMID:18364699; IMP PMID:18364699; IMP PMID:27207957; IMP PMID:30612902; 2 more | involved in, IBA
- ift56 (intraflagellar transport 56): acts upstream of or within, IDA PMID:22718903; IMP PMID:22718903; IMP PMID:24596149 | involved in, IMP PMID:22718903
- ift57 (intraflagellar transport 57 homolog (Chlamydomonas)): acts upstream of or within, IMP PMID:15790966; IMP PMID:19517571
- ift70 (intraflagellar transport 70): acts upstream of or within, IMP PMID:17761526; IGI with ZFIN:ZDB-GENO-130822-1, ZFIN:ZDB-MRPHLNO-120402-3 PMID:21602787; IGI with ZFIN:ZDB-MRPHLNO-080107-2, ZFIN:ZDB-MRPHLNO-120402-3 PMID:21602787; IMP PMID:24743595
- ift88 (intraflagellar transport 88 homolog): acts upstream of or within, IMP PMID:15790966; IMP PMID:16216239; IMP PMID:18364699; IMP PMID:18492793; 6 more | acts upstream of or within positive effect, IMP PMID:31015398
- inpp5b (inositol polyphosphate-5-phosphatase B): acts upstream of or within, IMP PMID:23805271
- inpp5e (inositol polyphosphate-5-phosphatase E): acts upstream of or within, IMP PMID:23022135
- intu (inturned planar cell polarity protein): involved in, IEA; ISS; IBA
- itga8 (integrin subunit alpha 8): acts upstream of or within, IGI with ZFIN:ZDB-MRPHLNO-150211-6, ZFIN:ZDB-MRPHLNO-180405-2, ZFIN:ZDB-MRPHLNO-180405-3 PMID:28883094; IMP PMID:28883094
- kif3a (kinesin family member 3A): acts upstream of or within, IMP PMID:27038111; IMP PMID:28855254 | acts upstream of or within positive effect, IMP PMID:31015398 | involved in, IBA
- kif3b (kinesin family member 3B): acts upstream of or within, IGI with kif3ca PMID:28855254; IMP PMID:28855254 | involved in, IMP PMID:22308397; IMP PMID:28855254; IBA; IEA
- lect2.1 (leukocyte cell derived chemotaxin 2, tandem duplicate 1): acts upstream of or within, IMP PMID:25139857
- magi3b (membrane associated guanylate kinase, WW and PDZ domain containing 3b): acts upstream of or within, IMP PMID:25139857
- mbd3b (methyl-CpG binding domain protein 3b): acts upstream of or within, IMP PMID:31513014
- mcamb (melanoma cell adhesion molecule b): acts upstream of or within, IMP PMID:28589943
- mkks (MKKS centrosomal shuttling protein): acts upstream of or within, IMP PMID:16399798 | involved in, IEA; IBA
- mustn1a (musculoskeletal, embryonic nuclear protein 1a): acts upstream of or within, IMP PMID:25139857
- myb (MYB proto-oncogene, transcription factor): acts upstream of or within, IGI with ZFIN:ZDB-MRPHLNO-101015-3, ZFIN:ZDB-MRPHLNO-130808-5 PMID:23698347; IMP PMID:23698347
- nphp3 (nephronophthisis 3): involved in, IMP PMID:20462968; IMP PMID:22085962
- ocrl (OCRL inositol polyphosphate-5-phosphatase): acts upstream of or within, IMP PMID:22543976; IMP PMID:25838181
- odad4 (outer dynein arm docking complex subunit 4): acts upstream of or within, IMP PMID:25860617
- orc1 (origin recognition complex, subunit 1): acts upstream of or within, IMP PMID:30696958
- pacsin1b (protein kinase C and casein kinase substrate in neurons 1b): acts upstream of or within, IGI with pacsin2 PMID:30683896; IMP PMID:30683896
- pacsin2 (protein kinase C and casein kinase substrate in neurons 2): acts upstream of or within, IGI with pacsin1b PMID:30683896; IMP PMID:30683896
- pam (peptidylglycine alpha-amidating monooxygenase): acts upstream of or within, IMP PMID:29540787
- pcdh15a (protocadherin-related 15a): acts upstream of or within, IGI with ZFIN:ZDB-MRPHLNO-150211-6, ZFIN:ZDB-MRPHLNO-180405-2, ZFIN:ZDB-MRPHLNO-180405-3 PMID:28883094; IMP PMID:28883094
- pi4kb (phosphatidylinositol 4-kinase, catalytic, beta): acts upstream of or within, IMP PMID:33358778
- pkd2 (polycystic kidney disease 2): acts upstream of or within positive effect, IMP PMID:31015398
- plk4 (polo-like kinase 4 (Drosophila)): acts upstream of or within, IMP PMID:25344692
- poc1b (POC1 centriolar protein B): acts upstream of or within, IMP PMID:20008567; IMP PMID:25044745; IMP PMID:26188096 | involved in, ISS; IBA; IEA
- prickle2b (prickle homolog 2b): acts upstream of or within, IMP PMID:24938409
- ptpdc1a (protein tyrosine phosphatase domain containing 1a): involved in, IEA; IBA
- rabep1 (rabaptin, RAB GTPase binding effector protein 1): acts upstream of or within, IGI with ZFIN:ZDB-MRPHLNO-080724-1, ZFIN:ZDB-MRPHLNO-080724-2 PMID:18364699; IMP PMID:18364699
- rnf31 (ring finger protein 31): acts upstream of or within, IMP PMID:34813648
- rpgrb (retinitis pigmentosa GTPase regulator b): acts upstream of or within, IMP PMID:19815619
- rsph9 (radial spoke head component 9): acts upstream of or within, IMP PMID:27687975 | involved in, IEA
- septin15 (septin 15): acts upstream of or within, IMP PMID:24496452
- septin6 (septin 6): acts upstream of or within, IMP PMID:24469395
- si:ch211-185a18.2 (si:ch211-185a18.2): acts upstream of or within, IMP PMID:22028029
- si:ch211-71m22.1 (si:ch211-71m22.1): acts upstream of or within, IMP PMID:25139857
- si:dkey-165a24.9 (si:dkey-165a24.9): acts upstream of or within, IMP PMID:25139857
- si:dkey-224e22.2 (si:dkey-224e22.2): acts upstream of or within, IMP PMID:25139857
- si:dkey-26i13.8 (si:dkey-26i13.8): acts upstream of or within, IMP PMID:25139857
- sirt2 (sirtuin 2 (silent mating type information regulation 2, homolog) 2 (S. cerevisiae)): acts upstream of or within, IMP PMID:24203696
- slc12a8 (solute carrier family 12 member 8): acts upstream of or within, IMP PMID:27903883
- snx10a (sorting nexin 10a): acts upstream of or within, IMP PMID:21844891 | involved in, IMP PMID:21844891; IBA
- tbc1d32 (TBC1 domain family, member 32): acts upstream of or within, IGI with ZFIN:ZDB-MRPHLNO-100426-10, ZFIN:ZDB-MRPHLNO-100426-18 PMID:20159594; IMP PMID:20159594
- tead1a (TEA domain family member 1a): acts upstream of or within, IMP PMID:31513014
- tead3a (TEA domain family member 3 a): acts upstream of or within, IMP PMID:31513014
- tekt1 (tektin 1): acts upstream of or within, IGI with ZFIN:ZDB-MRPHLNO-180530-1, ZFIN:ZDB-MRPHLNO-180530-2 PMID:29121203; IMP PMID:29121203 | involved in, IBA; IEA
- tekt3 (tektin 3): acts upstream of or within, IMP PMID:27903883 | involved in, IBA; IEA
- tmem138 (transmembrane protein 138): involved in, IMP PMID:22282472; IBA
- tmem216 (transmembrane protein 216): involved in, IMP PMID:22282472
- tmem67 (transmembrane protein 67): acts upstream of or within, IGI with ZFIN:ZDB-MRPHLNO-080716-5, ZFIN:ZDB-MRPHLNO-120320-1 PMID:22121117; IMP PMID:22121117 | involved in, IEA
- trappc14 (trafficking protein particle complex subunit 14): acts upstream of or within positive effect, IMP PMID:31467083 | involved in, IEA; IBA
- tsc1a (TSC complex subunit 1a): acts upstream of or within, IMP PMID:19008302
- ttc36 (tetratricopeptide repeat domain 36): acts upstream of or within, IMP PMID:25860617
- ttc39c (tetratricopeptide repeat domain 39C): acts upstream of or within, IMP PMID:25860617 | involved in, IBA
- ttc4 (tetratricopeptide repeat domain 4): acts upstream of or within, IMP PMID:25860617
- ttc8 (tetratricopeptide repeat domain 8): acts upstream of or within, IGI with ZFIN:ZDB-GENO-070305-2, ZFIN:ZDB-MRPHLNO-080918-2 PMID:20643117; IMP PMID:20643117
- ttll3 (tubulin tyrosine ligase-like family, member 3): involved in, IMP PMID:19531357
- unc119b (unc-119 lipid binding chaperone B): involved in, IMP PMID:22085962; IBA
- vangl2 (VANGL planar cell polarity protein 2): acts upstream of or within, IGI with ZFIN:ZDB-GENO-070305-2, ZFIN:ZDB-MRPHLNO-080918-2 PMID:20643117; IMP PMID:20643117; IGI with arl13b PMID:27571019
- vgll4b (vestigial-like family member 4b): acts upstream of or within, IMP PMID:31513014
- wdr11 (WD repeat domain 11): acts upstream of or within, IMP PMID:29263200 | involved in, ISS; IEA
- wdr19 (WD repeat domain 19): acts upstream of or within, IGI with ZFIN:ZDB-MRPHLNO-180530-1, ZFIN:ZDB-MRPHLNO-180530-2 PMID:29121203; IMP PMID:29121203
- wdr35 (WD repeat domain 35): acts upstream of or within, IMP PMID:27207957 | involved in, IEA
- wtip (WT1 interacting protein): acts upstream of or within, IMP PMID:23213452
- yap1 (Yes1 associated transcriptional regulator): acts upstream of or within, IMP PMID:26157348; IGI with ZFIN:ZDB-MRPHLNO-090609-10, ZFIN:ZDB-MRPHLNO-200323-5 PMID:31513014
- zgc:77752 (zgc:77752): involved in, IEA; IBA
- znf703 (zinc finger protein 703): acts upstream of or within, IMP PMID:26327644

Genes annotated directly: involved in, IEA (10):
cfap221 foxk2a foxk2b gsna hoatz ift74 kif3ca pcm1 ptpdc1b rsph4a

Genes annotated directly: involved in, IBA (22):
- arl3a (ARF like GTPase 3a)
- asap1a (ArfGAP with SH3 domain, ankyrin repeat and PH domain 1a)
- bbs5 (Bardet-Biedl syndrome 5)
- cdc14ab (cell division cycle 14Ab)
- cplane1 (ciliogenesis and planar polarity effector 1)
- ehd2a (EH domain containing 2a)
- elmod3 (ELMO domain containing 3)
- fam149b1 (family with sequence similarity 149 member B1)
- hyls1 (HYLS1 centriolar and ciliogenesis associated)
- ift20 (intraflagellar transport 20 homolog (Chlamydomonas))
- iqub (IQ motif and ubiquitin domain containing)
- kif2a (kinesin family member 2a)
- kif2c (kinesin family member 2C)
- mks1 (MKS transition zone complex subunit 1)
- rilp (Rab interacting lysosomal protein)
- rilpl1 (Rab interacting lysosomal protein-like 1)
- rilpl2 (Rab interacting lysosomal protein-like 2)
- septin2 (septin 2)
- si:ch211-140l13.3 (si:ch211-140l13.3)
- snx10b (sorting nexin 10b)
- ttbk2a (tau tubulin kinase 2a)
- ttbk2b (tau tubulin kinase 2b)

Genes annotated directly: involved in, ISS; IBA (6):
b9d1, cfap263, rfx2, tmem231, tmem237a, tmem237b

Genes annotated directly: involved in, IBA; IEA (4):
- kif3cb (kinesin family member 3Cb)
- poc1a (POC1 centriolar protein A)
- tbc1d31 (TBC1 domain family, member 31)
- tekt4 (tektin 4)

Genes annotated directly: involved in, ISS (7):
- cplane2 (ciliogenesis and planar polarity effector 2)
- cep19 (centrosomal protein 19)
- notch1a (notch receptor 1a)
- yif1b (Yip1 interacting factor homolog B (S. cerevisiae))
- ubxn10 (UBX domain protein 10)
- zgc:112294 (zgc:112294)
- tmem17 (transmembrane protein 17)

Further genes annotated to more specific terms (53):
- ruvbl1 (RuvB-like AAA ATPase 1)
- clxn (calaxin)
- spag1a (sperm associated antigen 1a)
- cfap43 (cilia and flagella associated protein 43)
- ruvbl2 (RuvB-like AAA ATPase 2)
- cep126 (centrosomal protein 126)
- cfap157 (cilia and flagella associated protein 157)
- meig1 (meiosis/spermiogenesis associated 1)
- dnai2b (dynein, axonemal, intermediate chain 2b)
- pih1d1 (PIH1 domain containing 1)
- dnaaf10 (dynein axonemal assembly factor 10)
- cfap206 (cilia and flagella associated protein 206)
- stk36 (serine/threonine kinase 36 (fused homolog, Drosophila))
- llgl2 (LLGL scribble cell polarity complex component 2)
- dnaaf2 (dynein axonemal assembly factor 2)
- drc1 (dynein regulatory complex subunit 1 homolog (Chlamydomonas))
- bbof1a (basal body orientation factor 1a)
- lrrc23 (leucine rich repeat containing 23)
- rp1l1b (rp1 like 1b)
- jhy (junctional cadherin complex regulator)
- pih1d2 (PIH1 domain containing 2)
- armc2 (armadillo repeat containing 2)
- ccdc13 (coiled-coil domain containing 13)
- ttll6 (tubulin tyrosine ligase-like family, member 6)
- csnk1da (casein kinase 1, delta a)
- pierce1 (piercer of microtubule wall 1)
- dnaaf3l (dynein axonemal assembly factor 3 like)
- arl13a (ARF like GTPase 13A)
- zmynd10 (zinc finger, MYND-type containing 10)
- spag16 (sperm associated antigen 16)
- odad3 (outer dynein arm docking complex subunit 3)
- drc2 (dynein regulatory complex subunit 2)
- dnal1 (dynein, axonemal, light chain 1)
- ttll1 (tubulin tyrosine ligase-like family, member 1)
- dnah7 (dynein, axonemal, heavy chain 7)
- dync2li1 (dynein, cytoplasmic 2, light intermediate chain 1)
- ccdc39 (coiled-coil domain 39 molecular ruler complex subunit)
- cfap46 (cilia and flagella associated protein 46)
- drc4 (dynein regulatory complex subunit 4)
- cfap61 (cilia and flagella associated protein 61)
- ahi1 (Abelson helper integration site 1)
- dnah3 (dynein axonemal heavy chain 3)
- tmem107 (transmembrane protein 107)
- drc9 (dynein regulatory complex subunit 9)
- dnah12 (dynein, axonemal, heavy chain 12)
- cfap65 (cilia and flagella associated protein 65)
- dnai4 (dynein axonemal intermediate chain 4)
- tpgs1 (tubulin polyglutamylase complex subunit 1)
- ttc12 (tetratricopeptide repeat domain 12)
- wdr44 (WD repeat domain 44)
- rp1l1a (rp1 like 1a)
- gorab (golgin, RAB6 interacting)
- csnk1db (casein kinase 1, delta b)
